GO term: tetrahydrobiopterin binding
Species: Sus scrofa
Database: Gene Ontology annotations
Description: Binding to a tetrahydrobiopterin, 5,6,7,8-tetrahydrobiopterin or a derivative thereof; tetrahydrobiopterins are enzyme cofactors that carry electrons in redox reactions.
Identifier: GO:0034617
Synonyms: BH4 binding; H4biopterin binding; sapropterin binding
Parent terms: is a binding
Aspect: molecular function
Evidence codes: IEA electronic annotation

Genes annotated directly (1):
- NOS2 (nitric oxide synthase 2): enables, IEA
